# Irinotecan Action Pathway

Organism: Homo sapiens
Source: PathWhiz, Enrichment Map gene sets

Genes (24):
- ABCB1 (ATP binding cassette subfamily B member 1)
- ABCC1 (ATP binding cassette subfamily C member 1 (ABCC1 blood group))
- ABCC2 (ATP binding cassette subfamily C member 2)
- ABCG2 (ATP binding cassette subfamily G member 2 (JR blood group))
- BCHE (butyrylcholinesterase)
- CES1 (carboxylesterase 1)
- CES2 (carboxylesterase 2)
- CYP3A4 (cytochrome P450 family 3 subfamily A member 4)
- CYP3A5 (cytochrome P450 family 3 subfamily A member 5)
- DNAJB11 (DnaJ heat shock protein family (Hsp40) member B11)
- ERP29 (endoplasmic reticulum protein 29)
- HSP90B1 (heat shock protein 90 beta family member 1)
- HSPA5 (heat shock protein family A (Hsp70) member 5)
- HYOU1 (hypoxia up-regulated 1)
- PDIA2 (protein disulfide isomerase family A member 2)
- PDIA4 (protein disulfide isomerase family A member 4)
- PDIA6 (protein disulfide isomerase family A member 6)
- PPIB (peptidylprolyl isomerase B)
- SDF2L1 (stromal cell derived factor 2 like 1)
- SLCO1B1 (solute carrier organic anion transporter family member 1B1)
- TOP1 (DNA topoisomerase I)
- UGT1A1 (UDP glucuronosyltransferase family 1 member A1)
- UGT1A10 (UDP glucuronosyltransferase family 1 member A10)
- UGT1A9 (UDP glucuronosyltransferase family 1 member A9)

Identifier: PW000238
